swimming behavior
Danio rerio, ZFIN single-gene phenotypes, by affected structure or process

The response to external or internal stimuli that results in the locomotory process of swimming. Swimming is the self-propelled movement of an organism through the water.

Identifier: GO:0036269
Synonyms: swimming behaviour
Parent terms: is a locomotory behavior
Aspect: biological process

Genes whose perturbation gives this phenotype (174):
- abcb6a: (process quality) AB + MO8-abcb6a ZDB-PUB-241119-14
- abcc9 (ATP binding cassette subfamily C member 9): (process quality) abcc9<hu11838/hu11838> (TL) ZDB-PUB-240115-3
- abcd1 (ATP binding cassette subfamily D member 1): (process quality) abcd1<sa509/sa509> ZDB-PUB-210311-7; (process quality) abcd1<sa509/sa509> ZDB-PUB-170916-8
- abhd12: (process quality) WT + MO3-abhd12 ZDB-PUB-161129-6; (process quality) WT + MO2-abhd12 ZDB-PUB-161129-6
- actc1b: (process quality) WT + MO1-actc1b ZDB-PUB-180209-7; (process quality) WT + MO2-actc1b ZDB-PUB-180209-7; (process quality) actc1b<sa12367/+> + MO2-actc1b ZDB-PUB-180209-7; 2 more
- actn2b: (decreased process quality) AB + MO2-actn2b ZDB-PUB-120125-17
- adgrg1 (adhesion G protein-coupled receptor G1): (increased process quality) adgrg1<hn10/hn10> (TU) ZDB-PUB-230514-35
- adgrl3.1: (process quality) AB/EKW + MO1-adgrl3.1 ZDB-PUB-120418-4; (decreased process quality) adgrl3.1<zf3892/zf3892> (AB) ZDB-PUB-241115-8
- aldh7a1: (process quality) aldh7a1<ot100/ot100> ZDB-PUB-171025-6
- ap4s1 (adaptor related protein complex 4 subunit sigma 1): (decreased process quality) ap4s1<zf3882/zf3882> (AB) ZDB-PUB-231002-178
- arhgef10: (decreased process quality) arhgef10<zf4077/+> (TU) ZDB-PUB-220127-4; (decreased process quality) arhgef10<zf4077/zf4077> (TU) ZDB-PUB-220127-4
- atm: (decreased process quality) atm<zf3863/zf3863> (TU) ZDB-PUB-220226-4
- atoh7: (disrupted) atoh7<th241/th241> ZDB-PUB-130710-23; (decreased duration) atoh7<th241/th241> ZDB-PUB-130710-23
- atp2a1 (ATPase sarcoplasmic/endoplasmic reticulum Ca2+ transporting 1): (decreased process quality) atp2a1<dta5/+> (TL, TU) ZDB-PUB-100614-30; (decreased process quality) atp2a1<dta5/dta5> (TL, TU) ZDB-PUB-100614-30
- atp7a: (frequency) atp7a<gw71/gw71> ZDB-PUB-180606-2
- auts2a: (decreased process quality) auts2a<ncb104/ncb104> (AB) ZDB-PUB-210922-22
- bag3: (decreased linear velocity) bag3<xu083/xu083> ZDB-PUB-190908-3
- ca6: (process quality) AB + MO1-ca6 ZDB-PUB-171213-9; (process quality) AB + MO2-ca6 ZDB-PUB-171213-9
- ca8: (disrupted) AB + MO1-ca8 ZDB-PUB-121102-22
- cacna1ab: (absent) WT + MO1-cacna1ab ZDB-PUB-120412-3; (absent) cacna1ab<tm154/tm154> ZDB-PUB-120412-3; (decreased occurrence) cacna1ab<tm154/+> ZDB-PUB-120412-3
- cacna1da: (increased linear velocity) cacna1da<sa17298/+> ZDB-PUB-201020-17
- ccdc78: (behavioral quality of a process) AB + MO1-ccdc78 ZDB-PUB-120724-21
- cfdp1 (chromatin remodeling protein CFDP1): (process quality) AB + MO1-cfdp1 ZDB-PUB-171107-6
- chd7: (increased process quality) chd7<ah517/ah517> (AB) ZDB-PUB-230910-59
- chm: (behavioral quality of a process) WT + MO1-chm ZDB-PUB-040216-2; (behavioral quality of a process) chm<ru848/ru848> ZDB-PUB-040216-2
- clp1: (process quality) clp1<amc1/amc1> ZDB-PUB-140513-86; (process quality) clp1<amc2/amc2> ZDB-PUB-140513-86
- clpb: (increased behavioural activity) WT + MO2-clpb ZDB-PUB-150205-8
- clrn1: (process quality) clrn1<cwr1004/cwr1004> ZDB-PUB-150717-4; (process quality) clrn1<cwr1002/cwr1002> ZDB-PUB-150717-4; (process quality) clrn1<cwr1003/cwr1003> ZDB-PUB-150717-4; 1 more
- cnr2: (occurrence) cnr2<upr1/upr1> (NHGRI-1) ZDB-PUB-190627-7
- cntn1b: (process quality) cntn1b<nub10/nub10> ZDB-PUB-170624-17; (process quality) cntn1b<nub11/nub11> ZDB-PUB-170624-17
- cobl: (process quality) AB + MO3-cobl ZDB-PUB-121206-35
- col22a1: (decreased process quality) col22a1<zf3608/zf3608> (AB/TU) ZDB-PUB-220315-14
- col6a1: (process quality) col6a1<ama605003/+> (TU) ZDB-PUB-150730-1; (process quality) col6a1<ama605003/ama605003> (TU) ZDB-PUB-150730-1
- cox7a1: (decreased process quality) cox7a1<brn6/brn6> ZDB-PUB-240505-3
- cpt1b (carnitine palmitoyltransferase 1B (muscle)): (process quality) cpt1b<ecn2/ecn2> ZDB-PUB-200729-8
- crhr1: (increased process quality) crhr1<ca403/ca403> ZDB-PUB-210128-29
- ctns: (decreased process quality) ctns<sa14661/sa14661> (AB) ZDB-PUB-210911-11
- cyp20a1: (decreased process quality) cyp20a1<wh61/wh61> (AB) ZDB-PUB-211216-7; (decreased process quality) cyp20a1<wh60/wh60> (AB) ZDB-PUB-211216-7
- dagla: (process quality) WT + MO1-dagla ZDB-PUB-160915-7
- ddc: (disrupted) AB/TU + MO1-ddc ZDB-PUB-130903-34
- degs1: (decreased process quality) AB/TU + MO2-degs1 ZDB-PUB-190109-14
- depdc5: (process quality) WT + MO2-depdc5 ZDB-PUB-211109-19; (process quality) WT + MO1-depdc5 ZDB-PUB-211109-19; (process quality) WT + MO2-depdc5 ZDB-PUB-180516-7; 1 more
- desma: (decreased process quality) desma<ct122aGt/ct122aGt> ZDB-PUB-170214-172
- dhrs12la: (decreased occurrence) WT + MO1-dhrs12la ZDB-PUB-191110-8
- dio3b: (disrupted) WIK + MO1-dio3b ZDB-PUB-140402-2
- disc1: (process quality) disc1<fh292/fh292> (TL) ZDB-PUB-170324-2
- dlat: (process quality) dlat<a13/a13> (AB) ZDB-PUB-040319-7
- dmd: (disrupted) WT + CRISPR13-dmd + CRISPR14-dmd + CRISPR15-dmd ZDB-PUB-250218-5; (decreased linear velocity) dmd<ta222a/ta222a> ZDB-PUB-220325-8; (decreased spatial extent of a process) dmd<ta222a/ta222a> ZDB-PUB-220325-8; 4 more
- dmrt3a: (disrupted) dmrt3a<sa15557/sa15557> (AB) ZDB-PUB-200503-3; (disrupted) dmrt3a<uu232/uu232> (AB) ZDB-PUB-200503-3; (disrupted) AB + MO1-dmrt3a ZDB-PUB-200503-3; 1 more
- dnaaf4 (dynein axonemal assembly factor 4): (process quality) AB + MO1-dnaaf4 + MO2-dnaaf4 ZDB-PUB-130607-13
- dscaml1: (decreased occurrence) dscaml1<vt1/vt1> (AB/TL) ZDB-PUB-191108-5
- epm2a: (increased occurrence) epm2a<zf3794/zf3794> (AB) ZDB-PUB-250109-143
- fgfr1a: (increased occurrence) fgfr1a<t2227/t2227> ZDB-PUB-171225-1
- foxo4: (decreased process quality) foxo4<zf3835/zf3835> ZDB-PUB-230528-54
- foxp2: (increased process quality) foxp2<wue101/wue101> (AB) ZDB-PUB-211019-2; (increased process quality) foxp2<wue101/+> (AB) ZDB-PUB-211019-2
- fus: (process quality) fus<sa15506/sa15506> ZDB-PUB-200508-10
- gabra1: (process quality) AB/TL + MO2-gabra1 ZDB-PUB-200403-167; (process quality) AB/TL + MO1-gabra1 ZDB-PUB-200403-167
- gad1b: (increased process quality) AB + MO3-gad1b ZDB-PUB-211019-2
- gba1: (decreased process quality) gba1<zf3252/zf3252> (AB/TL) ZDB-PUB-220323-35
- ghrl: (increased process quality) ghrl<wmu1/wmu1> (AB) ZDB-PUB-230418-51
- glra1: (decreased occurrence) glra1<udm105/udm105> ZDB-PUB-190507-20
- gpx3: (decreased process quality) AB + MO-gpx3 ZDB-PUB-220120-1
- hcn2b (hyperpolarization activated cyclic nucleotide gated potassium and sodium channel 2b): (increased process quality) hcn2b<una101/una101> ZDB-PUB-211116-12
- hdc: (decreased duration) WT + MO1-hdc ZDB-PUB-110907-18; (decreased occurrence) WT + MO1-hdc ZDB-PUB-110907-18
- ik: (absent process) ik<zf3518/zf3518> ZDB-PUB-210402-1
- insm1a: (decreased process quality) ml2Tg + CRISPR1-insm1a ZDB-PUB-170913-4
- irf2bpl: (decreased process quality) irf2bpl<uab501/uab501> (AB) ZDB-PUB-220120-6
- itgb1b: (decreased occurrence) itgb1b<pc35/pc35> (TU) ZDB-PUB-181220-11
- katnal2: (decreased linear velocity) katnal2<zf3701/zf3701> ZDB-PUB-220813-3
- kcnma1a: (process quality) WT + MO1-kcnma1a ZDB-PUB-140513-26
- kcnma1b: (process quality) WT + MO1-kcnma1b ZDB-PUB-140513-26
- klc2 (kinesin light chain 2): (disrupted) WT + MO2-klc2 ZDB-PUB-150920-5; (disrupted) WT + MO1-klc2 ZDB-PUB-150920-5
- lama2: (decreased process quality) lama2<teg15a/teg15a> ZDB-PUB-210928-11
- lepa: (process quality) lepa<cy50/cy50> ZDB-PUB-181216-4
- linc-epb41l4a: (process quality) linc-epb41l4a<zf3061/zf3061> (AB) ZDB-PUB-180228-7; (process quality) linc-epb41l4a<zf3060/zf3060> (AB) ZDB-PUB-180228-7
- lmna (lamin A): (process quality) lmna<ot300/+> ZDB-PUB-211003-3; (process quality) lmna<ot300/ot300> ZDB-PUB-211003-3
- lpar3: (process quality) lpar3<cy52/cy52> ZDB-PUB-200426-2; (increased linear velocity) lpar3<cy52/cy52> ZDB-PUB-200426-2
- lrp5: (process quality) WT + MO5-lrp5 + MO6-lrp5 ZDB-PUB-170706-7
- lsm7: (decreased process quality) WT + CRISPR1-lsm7 ZDB-PUB-220121-6
- maoa: (process quality) mao<sa31732/+> ZDB-PUB-211214-12
- mecp2: (process quality) WT + MO4-mecp2 ZDB-PUB-170404-4; (process quality) WT + MO3-mecp2 ZDB-PUB-170404-4; (process quality) mecp2<fh232/fh232> (AB) ZDB-PUB-130805-26
- mgat1b (alpha-1,3-mannosyl-glycoprotein 2-beta-N-acetylglucosaminyltransferase b): (decreased process quality) mgat1b<ecu300/ecu300> (AB) ZDB-PUB-231125-2; (process quality) mgat1b<ecu300/ecu300> (AB) ZDB-PUB-240828-6
- mib1: (increased occurrence) mib1<hi904Tg/hi904Tg> ZDB-PUB-101018-27; (irregular duration) mib1<hi904Tg/hi904Tg> ZDB-PUB-101018-27
- micall2b: (process quality) TU + MO2-micall2b ZDB-PUB-170419-4
- mir3906: (process quality) twu3Tg + MO1-mir3906 ZDB-PUB-130903-21
- mitfa: (process quality) mitfa<w2/w2> ZDB-PUB-170822-2
- mmut: (decreased process quality) mmut<zh602/zh602> (TL, TU) ZDB-PUB-200225-3
- msrb3: (decreased process quality) AB + MO1-msrb3 ZDB-PUB-151028-7; (decreased process quality) AB + MO2-msrb3 ZDB-PUB-151028-7
- myo18aa: (process quality) WT + MO1-myo18aa ZDB-PUB-140828-5
- myo18ab (myosin XVIIIA b): (process quality) WT + MO1-myo18ab ZDB-PUB-140828-5
- myrf: (decreased process quality) myrf<ue70/ue70> (TL) ZDB-PUB-210922-24
- ncoa3: (process quality) ncoa3<bsl456/bsl456>; hu5910Tg; um14Tg ZDB-PUB-201217-13
- nde1: (increased process quality) nde1<zf3784/zf3784> (TU) ZDB-PUB-220305-9
- neb: (absent process) neb<sa906/sa906> ZDB-PUB-230121-2
- nexmifa: (decreased process quality) nexmifa<zf3749/zf3749>; ml2Tg ZDB-PUB-220419-20
- nfixa: (disrupted) AB + MO1-nfixa ZDB-PUB-130403-11
- ngly1 (N-glycanase 1): (decreased process quality) ngly1<zf3678/zf3678> (AB) ZDB-PUB-220701-1
- nipsnap1: (decreased occurrence) WT + CRISPR1-nipsnap1 + CRISPR2-nipsnap1 + CRISPR3-nipsnap1 ZDB-PUB-190416-9
- nmu: (decreased occurrence) nmu<ct810/ct810> ZDB-PUB-160219-7
- nmur3: (increased occurrence) nmur3<ct829/+>; ct830Tg ZDB-PUB-160219-7
- nomo: (decreased process quality) nomo<zf3952/zf3952> ZDB-PUB-240123-5
- nos1: (decreased occurrence) nos1<sh336/sh336> ZDB-PUB-170928-4
- npc1 (Niemann-Pick disease, type C1): (decreased process quality) npc1<zf3970/zf3970> (AB) ZDB-PUB-230404-50; (decreased process quality) npc1<zf3971/zf3971> (AB) ZDB-PUB-230404-50
- npvf: (increased occurrence) npvf<ct845/ct845> (AB/TL) ZDB-PUB-171107-11
- nr3c1: (increased occurrence) nr3c1<s357/s357>; ct830Tg/+ ZDB-PUB-160219-7; (decreased linear velocity) nr3c1<s357/s357> ZDB-PUB-200403-131; (increased occurrence) nr3c1<s357/+>; ct830Tg/+ ZDB-PUB-160219-7; 1 more
- nup50: (decreased process quality) AB + MO1-nup50 ZDB-PUB-230122-8
- ogg1: (disrupted) WT + MO1-ogg1 ZDB-PUB-131029-13
- opa1: (disrupted) AB + MO1-opa1 ZDB-PUB-130408-11
- optn: (decreased process quality) TU + MO1-optn ZDB-PUB-121205-54
- oxt (oxytocin): (disrupted) oxt<zf3182/zf3182> ZDB-PUB-190801-8
- pacsin1b: (process quality) AB + MO2-pacsin1b ZDB-PUB-121206-35
- pcdh19: (increased process quality) pcdh19<zf3560/+> ZDB-PUB-220424-28; (increased process quality) pcdh19<zf3559/zf3559> ZDB-PUB-220424-28; (increased process quality) pcdh19<zf3559/+> ZDB-PUB-220424-28; 1 more
- pex2: (process quality) pex2<gf1/gf1> (RW) ZDB-PUB-210522-2; (process quality) pex2<gf2/gf2> (RW) ZDB-PUB-210522-2
- pgap3: (process quality) AB + MO1-pgap3 + MO4-tp53 ZDB-PUB-200731-13
- pglyrp5: (decreased process quality) AB + MO2-pglyrp5 ZDB-PUB-250201-8
- phox2bb: (disrupted) nig2Tg + MO3-phox2bb ZDB-PUB-210529-12
- pip4k2aa: (disrupted) WT + MO2-pip4k2aa ZDB-PUB-130412-2
- pmm2: (decreased process quality) WT + MO2-pmm2 ZDB-PUB-120909-7; (decreased process quality) pmm2<sa10150/sa10150> ZDB-PUB-211117-6
- pnpo: (decreased process quality) AB + MO1-pnpo ZDB-PUB-191017-6
- pomk: (disrupted) AB + MO1-pomk ZDB-PUB-140614-5
- pomt1: (decreased process quality) pomt1<sa14667/sa14667> (AB) ZDB-PUB-240126-13
- psen1: (process quality) psen1<hu2547/hu2547> (TL) ZDB-PUB-130201-7
- rb1 (retinoblastoma 1): (disrupted) WIK + TALEN2-rb1 ZDB-PUB-150909-7
- rbfox1: (process quality) rbfox1<sa15940/sa15940> (TL) ZDB-PUB-240221-3; (process quality) rbfox1<qm4/+> (TU) ZDB-PUB-240221-3; (process quality) rbfox1<qm4/qm4> (TU) ZDB-PUB-240221-3; 1 more
- reep1: (decreased process quality) WT + MO1-reep1 ZDB-PUB-230226-61
- rest: (process quality) rest<sbu29/sbu29> ZDB-PUB-150226-7; (increased duration) rest<sbu29/sbu29> ZDB-PUB-150226-7
- rtn4ip1: (process quality) AB + MO1-rtn4ip1 ZDB-PUB-151125-14
- samhd1a (SAM domain and HD domain 1a): (decreased process quality) samhd1<umc103/umc103> (AB) ZDB-PUB-230324-37
- sash1a: (increased process quality) TU + MO1-sash1a ZDB-PUB-231002-92
- scn1lab: (increased magnitude) scn1lab<s552/s552> ZDB-PUB-170817-5; (increased occurrence) scn1lab<s552/s552> ZDB-PUB-130905-29; (process quality) scn1lab<s552/s552> ZDB-PUB-130905-29; 2 more
- selenon: (decreased process quality) selenon<cl502/cl502> (AB) ZDB-PUB-250317-3; (decreased process quality) selenon<cl503/cl503> (AB) ZDB-PUB-250317-3
- sgcd: (decreased process quality) sgcd<ia401/ia401> ZDB-PUB-230827-52
- shank2b: (disrupted) shank2b<zf3937/zf3937> (TU) ZDB-PUB-230212-31
- shank3a: (disrupted) WT + MO2-shank3a ZDB-PUB-150418-11
- sin3b: (process quality) sin3b<sbu65/sbu65> ZDB-PUB-170830-2
- slc18a2: (process quality) slc18a2<sus100/+> ZDB-PUB-160124-9; (process quality) slc18a2<sus101/+> ZDB-PUB-160124-9; (process quality) slc18a2<ui105/ui105> ZDB-PUB-220106-8
- slc26a2: (process quality) AB + MO1-slc26a2 ZDB-PUB-150917-4
- slc44a4: (process quality) AB + MO1-slc44a4 ZDB-PUB-161226-1; (process quality) AB + MO2-slc44a4 ZDB-PUB-161226-1
- slc6a3: (process quality) slc6a3<zf3173/zf3173> ZDB-PUB-190724-18
- smn1: (process quality) ml2Tg + MO1-smn1 ZDB-PUB-161007-23; (decreased process quality) smn1<fh229/fh229> (AB/TL) ZDB-PUB-120416-5; (decreased process quality) smn1<ns13/ns13> ZDB-PUB-210728-17
- smyhc1: (decreased rate) smyhc1<kg180/kg180> ZDB-PUB-230501-38; (decreased rate) smyhc1<kg179/kg179> ZDB-PUB-230501-38
- spg11: (disrupted) AB + MO3-spg11 ZDB-PUB-120718-41
- sqstm1: (process quality) WT + MO3-sqstm1 ZDB-PUB-141121-2; (process quality) WT + MO4-sqstm1 ZDB-PUB-141121-2
- stub1: (process quality) stub1<zf3824/zf3824> (TL) ZDB-PUB-211012-6
- surf1: (decreased process quality) surf1<cri1/cri1> ZDB-PUB-230217-33; (decreased process quality) surf1<cri2/cri2> ZDB-PUB-230217-33
- syn3 (synapsin III): (decreased process quality) nl1Tg + MO1-syn3 (AB) ZDB-PUB-221212-1
- syngap1b: (disrupted) WT + MO1-syngap1b ZDB-PUB-150418-11
- tango2: (decreased process quality) tango2<bwg211/bwg211> ZDB-PUB-230814-51; (decreased process quality) tango2<zju504/zju504> (AB) ZDB-PUB-221021-1
- tbc1d23: (decreased occurrence) WT + MO1-tbc1d23 ZDB-PUB-191022-12; (process quality) WT + MO1-tbc1d23 ZDB-PUB-191022-12
- tbk1: (decreased process quality) AB + CRISPR3-tbk1 + CRISPR4-tbk1 + CRISPR5-tbk1 + CRISPR6-tbk1 ZDB-PUB-250313-33
- tcf7l2: (decreased process quality) WT + MO1-tcf7l2 ZDB-PUB-161030-3
- tfg: (decreased process quality) ml2Tg + MO2-tfg ZDB-PUB-220824-1; (decreased process quality) ml2Tg + MO1-tfg ZDB-PUB-220824-1
- tlcd3ba: (increased rate) tlcd3ba<wi720/wi720> ZDB-PUB-170922-5
- tmem132e: (process quality) TU + MO1-tmem132e ZDB-PUB-141022-7
- tnnt2a: (process quality) tnnt2a<hu11320/+> (TL) ZDB-PUB-210501-31
- tp53: (decreased occurrence) tp53<ka801/ka801> (AB) ZDB-PUB-190724-8; (decreased duration) tp53<ka801/ka801> (AB) ZDB-PUB-190724-8
- tpp1: (process quality) tpp1<sa11/sa11> ZDB-PUB-130423-4
- trpm7: (duration) trpm7<b508/b508> ZDB-PUB-140123-3; (decreased process quality) trpm7<agu75/agu75> ZDB-PUB-240707-12; (decreased process quality) trpm7<b508/b508> ZDB-PUB-140123-3
- tsc2: (increased linear velocity) tsc2<vu242/vu242> ZDB-PUB-200115-3; (increased duration) tsc2<vu242/vu242> ZDB-PUB-200115-3; (decreased duration) tsc2<vu242/vu242> ZDB-PUB-200115-3; 2 more
- tshba: (process quality) tshba<ihb570/ihb570> (AB) ZDB-PUB-210828-23
- uba5: (decreased process quality) uba5<mnu11/mnu11> (TU) ZDB-PUB-231204-11; (decreased process quality) uba5<mnu12/mnu12> (TU) ZDB-PUB-231204-11; (process quality) AB + MO1-uba5 ZDB-PUB-160823-7
- ugdh: (decreased process quality) ugdh<m151/m151> ZDB-PUB-200201-8
- unm_p34thbd: (hyporesponsive to response to auditory stimulus) unm_p34thbd<p34thbd/p34thbd> ZDB-PUB-111114-20
- uqcc6: (process quality) uqcc6<sdm1/sdm1> ZDB-PUB-200403-39
- vapb: (process quality) WT + MO1-vapb ZDB-PUB-130312-29; (decreased duration) WT + MO1-vapb ZDB-PUB-130312-29
- vars1: (decreased occurrence) vars1<lv101/lv101> ZDB-PUB-190214-3; (decreased occurrence) vars1<hi558Tg/hi558Tg> ZDB-PUB-190214-3
- vps16: (decreased process quality) vps16<wsu4/wsu4> (AB) ZDB-PUB-240713-22
- vrk1: (decreased process quality) vrk1<zf4093/zf4093> (AB) ZDB-PUB-230712-36
- ypel3: (disrupted) ypel3<b1310/b1310>; vu16Tg; vu234Tg ZDB-PUB-200617-20
- zc4h2: (process quality) zc4h2<ck035a/ck035a> ZDB-PUB-221018-98; (process quality) WT + MO2-zc4h2 ZDB-PUB-130603-5; (process quality) zc4h2<ck035a/ck035a> ZDB-PUB-150610-4; 1 more
- zdhhc17: (decreased process quality) AB + MO1-zdhhc17 ZDB-PUB-150802-1
- zfyve26: (disrupted) AB + MO1-zfyve26 ZDB-PUB-120718-41; (disrupted) AB + MO2-zfyve26 ZDB-PUB-120718-41
- zgc:100846: (decreased process quality) AB + MO2-zgc:100846 ZDB-PUB-130708-33; (decreased process quality) AB + MO3-zgc:100846 ZDB-PUB-130708-33; (decreased process quality) AB + MO1-zgc:100846 ZDB-PUB-130708-33
- zgc:92360: (process quality) zgc:92360<uy70/uy70> ZDB-PUB-250317-6; (process quality) zgc:92360<uy71/uy71> ZDB-PUB-250317-6
